response to methamphetamine hydrochloride (GO:1904313)
Rattus norvegicus, miEAA, GO Annotations indirect mature

microRNAs (2):
rno-miR-378a-3p, rno-miR-378a-5p
